# Human immunodeficiency virus envelope glycoprotein (gene: env)

Organism: Homo sapiens
Source: Enrichr library Virus-Host PPI P-HIPSTer 2020
Set type: human proteins that interact, or are predicted to interact, with a virus or viral protein
Resource: http://phipster.org/

Genes (260):
MSN, PLS3, MEIS1, DMBX1, BAG6, H2AC20, ANGPT4, UHRF1, FGFR2, GSK3B, MTSS2, PROP1, TUBA1A, DUX4L5, MAG, USF3, IGSF8, ZSCAN31, MPZL3, SPTBN5, NRG2, UBB, NKX2-1, SDHB, CBL,
MEIS3P1, HHLA2, TUBB2A, EZR, POU5F1B, STX1A, PIK3R1, HSCB, IGSF3, DUX4L6, UHRF2, NEDD8, HOXA2, OR1F12P, GRK3, VCAM1, FLNA, PSMD1, SNRNP25, ANGPTL2, PKD1, UBQLN1, ACTC1, GSC, NFE2L3,
ALPK3, POTEI, TIMM9, UBTD2, VAMP2, BSX, ELAVL1, PBRM1, H2AC7, BRCA1, ACTG2, POU6F2, IRX4, ARF6, SPTBN1, STX2, NOBOX, ACTB, B2M, ATM, HERPUD1, AK6, DCDC1, ARFIP2, YWHAB,
MEIS3, SUMO2, STX3, ACTA2, LHX4, MPZL1, HSPA5, MXRA8, YWHAE, SNX6, UQCR10, UBL4B, NCOR1, SCN3B, TPM3, AFG2A, CATSPER2, SPART, TAB3, EMX2, DHX9, CDX4, HOXA1, ESR1, MYH11,
DUXA, CREBBP, CD8B, H2AX, FAF2, NKX1-1, SPAST, NKX2-4, HHEX, MPZ, UBC, SEBOX, PKD1L3, SQSTM1, STX6, APP, GPA33, SMARCA4, RPL13, DHX8, ING2, POU5F1, PIK3R3, NKX2-6, CD4,
STX1B, CDX1, DLX3, POU2F3, DYNC1H1, SCN2B, ISG15, TRPC7, FGB, PKM, VPREB3, ADRB2, TAB2, SIX6, DUX4L9, RAD23B, TTN, CDK2, ARL13A, UBTD1, H2AC11, SUMO3, UBL4A, TRIM28, CDON,
TECRL, ING3, DUX4L4, GRB2, PBX1, TUBA1C, GBX2, CATSPER1, STAT1, NKX6-3, H2BC21, ING4, TUBG1, SF3A1, HLX, OTP, HMX3, YWHAG, PRRX2, DFFA, MCOLN1, ISX, IRX5, MT-CYB, CREB3L1,
DUX4L7, UBD, CXADR, CUL1, GRK2, FN1, FGL1, CD96, STX19, H2AC4, DUX4L3, STX10, HOMEZ, HGS, NANOGP8, PSME2, TRIB3, NANOG, HMCN1, BARX1, YWHAQ, DUX3, MAX, VSTM2B, LRFN4,
VARS1, CLMP, IRX2, JAML, FGG, CUL3, HOXD3, O75505, KRT9, TUBB2B, HSPA4, STAT3, SPTAN1, EP300, ACTA1, ATP1B1, SIX1, H2AC18, DUX4L2, ARGFX, BARHL1, HOXD1, BARHL2, SIGLEC1, APC,
POTEE, CD101, VSTM4, MCOLN3, POTEF, CSNK2A1, MARVELD2, CTNNB1, ARL2, CERS5, KAZALD1, POTEJ, BAG3, POU4F3, MSANTD2, CD48, ACTG1, CAND1, SRC, SFN, YWHAH, DMD, TREM2, PBX3, VAX1,
SEC61G, LHX8, DUX4, HMCN2, POU5F2, YWHAZ, SDHD, ALB, ARL6, HESX1
